Organism: Mus musculus
Source: MSigDB 2026.2.Mm, GO biological process

Members (35):
- Klhl12 (kelch-like 12)
- Arfgap3 (ARF GTPase activating protein 3)
- Ap3d1 (adaptor-related protein complex 3, delta 1 subunit)
- Sar1b (secretion associated Ras related GTPase 1B)
- Trappc6b (trafficking protein particle complex 6B)
- Mapk15 (mitogen-activated protein kinase 15)
- Sec16a (SEC16 homolog A, endoplasmic reticulum export factor)
- Trappc3 (trafficking protein particle complex 3)
- Trappc13 (trafficking protein particle complex 13)
- Cul3 (cullin 3)
- Tmed9 (transmembrane p24 trafficking protein 9)
- Ap3s2 (adaptor-related protein complex 3, sigma 2 subunit)
- Ap3b2 (adaptor-related protein complex 3, beta 2 subunit)
- Mia3 (MIA SH3 domain ER export factor 3)
- Trappc1 (trafficking protein particle complex 1)
- Trappc10 (trafficking protein particle complex 10)
- Arfgap2 (ARF GTPase activating protein 2)
- Pdcd6 (programmed cell death 6)
- Trappc2l (trafficking protein particle complex 2L)
- Ap3m2 (adaptor-related protein complex 3, mu 2 subunit)
- Trappc8 (trafficking protein particle complex 8)
- Trappc5 (trafficking protein particle complex 5)
- Gbf1 (golgi-specific brefeldin A-resistance factor 1)
- Trappc2 (trafficking protein particle complex 2)
- Trappc11 (trafficking protein particle complex 11)
- Ap3s1 (adaptor-related protein complex 3, sigma 1 subunit)
- Preb (prolactin regulatory element binding)
- Trappc4 (trafficking protein particle complex 4)
- Trappc9 (trafficking protein particle complex 9)
- Pef1 (penta-EF hand domain containing 1)
- Tfg (Trk-fused gene)
- Sar1a (secretion associated Ras related GTPase 1A)
- Trappc6a (trafficking protein particle complex 6A)
- Trappc12 (trafficking protein particle complex 12)
- Lrrk2 (leucine-rich repeat kinase 2)

Gene list: GOBP_VESICLE_COAT_ASSEMBLY
vesicle coat assembly
Exact source: GO:0006901
